# EFCAB5

Organism: Homo sapiens
Source: miEAA, miRTarBase mature

microRNAs (8):
hsa-miR-1225-3p, hsa-miR-1233-3p, hsa-miR-335-5p, hsa-miR-3922-5p, hsa-miR-561-5p, hsa-miR-6807-5p, hsa-miR-6894-5p, hsa-miR-7106-5p
